GO term: potassium:chloride symporter activity
Species: Bos taurus
Database: Gene Ontology annotations
Description: Enables the transfer of a solute or solutes from one side of a membrane to the other according to the reaction: K+(out) + Cl-(out) = K+(in) + Cl-(in).
Identifier: GO:0015379
Parent terms: is a potassium ion transmembrane transporter activity; is a chloride:monoatomic cation symporter activity
Child terms with annotated genes: sodium:potassium:chloride symporter activity (3)
Aspect: molecular function
Evidence codes: IBA biological aspect of ancestor; IEA electronic annotation

Genes annotated directly (6):
- SLC12A6 (solute carrier family 12 member 6): enables, IEA
- SLC12A9 (solute carrier family 12 member 9): enables, IBA
- SLC12A4 (solute carrier family 12 member 4): enables, IEA; IBA
- SLC12A7 (solute carrier family 12 member 7): enables, IEA
- SLC12A5 (solute carrier family 12 member 5): enables, IEA
- SLC12A8 (solute carrier family 12 member 8): enables, IBA

Further genes annotated to more specific terms (3):
- SLC12A1 (solute carrier family 12 member 1)
- SLC12A2 (solute carrier family 12 member 2)
- SLC12A3 (solute carrier family 12 member 3)
